Organism: Rattus norvegicus
Source: Gene Ontology annotations
Aspect: molecular function
Evidence codes: IBA biological aspect of ancestor; IDA direct assay; IEA electronic annotation; IMP mutant phenotype; ISO sequence orthology; ISS sequence or structural similarity; TAS traceable author statement

Genes annotated directly (25):
- Gpm6a (glycoprotein m6a): enables, IDA PMID:12359212
- Grin1 (glutamate ionotropic receptor NMDA type subunit 1): contributes to, ISO | enables, ISO
- Grin2a (glutamate ionotropic receptor NMDA type subunit 2A): contributes to, ISO | enables, ISO
- Grin3b (glutamate ionotropic receptor NMDA type subunit 3B): contributes to, ISO
- Mcu: enables, IBA; IEA; ISO
- Panx1 (Pannexin 1): enables, ISS; IEA; ISO
- Panx3 (pannexin 3): enables, ISS; IEA; ISO
- Pkd1: contributes to, IEA; ISO | enables, IEA; ISO
- Pkd2l1: enables, IBA; IEA; ISO
- Ryr1 (ryanodine receptor 1): enables, IEA; ISS; ISO
- Ryr2 (ryanodine receptor 2): enables, IEA; ISS; ISO
- Sec61a1 (SEC61 translocon subunit alpha 1): enables, ISS; IEA; ISO
- Slc24a2 (solute carrier family 24 member 2): enables, IBA; ISO
- Tmco1 (transmembrane and coiled-coil domains 1): enables, IEA; ISS; IBA; ISO
- Trpc4: enables, IDA PMID:11713258; IEA; ISO
- Trpc6: enables, IDA PMID:20501650; IEA; ISO
- Trpm1: enables, ISS; IBA; IEA; ISO
- Trpm7: enables, IDA PMID:12904301; IBA; ISO
- Trpv1: enables, IDA PMID:11140687; IDA PMID:11578842; IDA PMID:12095983; IDA PMID:12194871; 3 more
- Trpv2: enables, IDA PMID:1524959; IBA; ISO
- Trpv3: enables, IBA; IEA; ISO
- Trpv4: enables, IDA PMID:20657843; IMP PMID:23136043; IBA; IEA; 1 more
- Trpv5: enables, IMP PMID:10875938; IDA PMID:19463684; IEA; ISS; 2 more
- Trpv6: enables, IDA PMID:10428857; IDA PMID:10875938; IDA PMID:27296226; IEA; 2 more
- Vdac1: enables, TAS

Genes annotated directly: enables, IEA; ISO (12):
Ano9, Grin3a, Psen1, Tmc1, Tmc2, Tpcn2, Trpa1, Trpc3, Trpc5, Trpc7, Trpm3, Trpm8

Genes annotated directly: enables, IBA (15):
Faim2, Ghitm, Grina, Pkd1l1, Pkd1l2, Pkd1l3, Pkd2l2, Pkdrej, Slc24a1, Slc24a3, Slc24a4, Slc24a5, Tmbim6, Tmbim7, Trpm6

Genes annotated directly: enables, IEA (9):
Itpr1, Itpr2, Itpr3, Ryr3, Sec61a2, Tmem37, Trpc1, Trpc2, Xndc1n

Genes annotated directly: enables, ISO (5):
- Cacna1d
- Grin2b (glutamate ionotropic receptor NMDA type subunit 2B)
- Mcoln1
- Orai1
- Trpm4

Further genes annotated to more specific terms (54):
Cacng5, Cacna1f, Cacna1c, Cacna2d2, Cacnb3, Grik1, Tspoap1, Cacng7, Cacna1h, Cacna1i, Cacna1b, Grin2d, Cacng1, Cacna1a, Orai2, Catsper3, Tpcn1, Stim2, Cacnb1, Grik2, Grm7, Cacng8, Bnip1, Stim1, Catsper4,
Cacna2d1, Calhm1, Cacna2d4, Gria2, Cacna1g, Gria3, Mcoln3, Ncs1, Rimbp2, Gria1, Orai3, Grik3, Htr1b, P2rx1, P2rx4, Cacna2d3, Cacng4, Cachd1, Cacng3, Cacng2, Cacna1s, Trpm2, Cacnb2, Cacnb4, Catsper1,
Catsper2, Asic3, Oprm1, Cacna1e

GO term: calcium channel activity
Enables the energy-independent facilitated diffusion of a calcium ion through a transmembrane aqueous pore or channel.
Identifier: GO:0005262
Parent terms: is a monoatomic cation channel activity; is a calcium ion transmembrane transporter activity
Child terms with annotated genes: voltage-gated calcium channel activity (42); stretch-activated, monoatomic cation-selective, calcium channel activity (1); store-operated calcium channel activity (12); ligand-gated calcium channel activity (28)
